Organism: Drosophila melanogaster
Source: Alliance of Genome Resources curated wild-type expression

Genes expressed here (3):
- Toll-9 (Toll-9): (early extended germ band stage, RNA in situ) PMID:12617819; (embryonic stage 8, RNA in situ) PMID:12617819; 4 more
- ush (u-shaped): (embryonic stage 8, RNA in situ) PMID:10861002
- srp (serpent): (embryonic stage 10, in situ reporter) PMID:21386906; (embryonic stage 8, in situ reporter) PMID:21386906; 4 more

Structure: embryonic hemocyte anlage
Anlage of the embryo that is part of the head mesoderm and gives rise to hemocytes. It can be distinguished by gene expression from embryonic stage 5 (Evans et al., 2003).
Identifier: FBbt:00007007
Synonyms: EH anlage; embryonic haemocyte anlage
Parent terms: is a developing embryonic structure; is a anlage; part of head mesoderm
